# Nephrosis, congenital

Organism: Homo sapiens
Source: Enrichr library DisGeNET
Set type: genes associated with a disease
Resource: https://www.disgenet.org

Genes (15):
APLP1, AFP, NPHS1, EPO, CRB2, SIRPA, CD2AP, TREH, ITGA3, INF2, RAC1, VEGFA, NPHS2, LAMB2, SGPL1
